DCLK2 (doublecortin like kinase 2)
Homo sapiens, KEA3, mentha library

Content: binding partners from mentha

Interacting proteins (6):
PKM ENO1 HSP90AB1 HSP90AA1 DCTN1 TSC22D3
